# dynein intermediate chain binding

Organism: Candida parapsilosis CDC317
Source: Gene Ontology annotations
Aspect: molecular function
Evidence codes: IEA electronic annotation

Binding to an intermediate chain of the dynein complex.

Genes annotated directly (1):
- DYN1 (dynein heavy chain): enables, IEA

Identifier: GO:0045505
Parent terms: is a protein binding
